Organism: Homo sapiens
Source: Harmonizome dataset DisGeNET Gene-Disease Associations
Set type: disease
Association: gene-disease associations curated from genetic association studies
Measurement: genetic association by data aggregation from genome-wide association and other genetic association studies

Genes (89):
AKT1S1, AMACR, BCL2, BRAF, BRD2, BSND, CASP3, CCND1, CD44, CD82, CD9, CDC73, CDH1, CDH16, CDR2, CLDN7, CLDN8, DERL1, DES, ESR1, FGFR1, FLCN, FNIP1, FNIP2, FOLH1,
GAS6, GATA3, H4C1, H4C11, H4C12, H4C13, H4C14, H4C15, H4C16, H4C2, H4C3, H4C4, H4C5, H4C6, H4C8, H4C9, HCK, HMMR, HOXA9, HYAL4, IGF1, IGFBP3, IGFBP5, KIT, KLK7,
KRT20, KRT7, LDHA, LIAT1, LMLN, MAL2, MCM2, MITF, MSMB, MST1, NR3C1, PAX2, POLR2A, POMC, PRKCA, PRKCB, PRL, PRRT2, PTGS2, RASSF1, REXO1, S100A1, SAG, SCG3, SFN,
SLC25A5, SLC2A1, SLC2A2, SLC2A4, SOX10, TFE3, TFEB, TMPRSS13, TP53, VCAM1, VHL, VIM, WDHD1, ZFP42

Set: Oncocytic Neoplasm
Link: https://www.disgenet.org/browser/0/1/0/C1378050
